Gene set: PC(15:0/18:0)
Species: Homo sapiens
Database: Harmonizome dataset HMDB Metabolites of Enzymes
Link: http://www.hmdb.ca/metabolites/HMDB07937
Set type: metabolite
Association: protein-metabolite associations by manual literature curation
Measurement: association by literature curation

Genes (77):
- SGMS2 (sphingomyelin synthase 2)
- PLTP (phospholipid transfer protein)
- LYPLA2 (lysophospholipase 2)
- ABCB4 (ATP binding cassette subfamily B member 4)
- LPCAT1 (lysophosphatidylcholine acyltransferase 1)
- PLA2G6 (phospholipase A2 group VI)
- LYPLA1 (lysophospholipase 1)
- PLB1 (phospholipase B1)
- ATP10D (ATPase phospholipid transporting 10D (putative))
- PLSCR5 (phospholipid scramblase family member 5)
- BDH1 (3-hydroxybutyrate dehydrogenase 1)
- PEBP1 (phosphatidylethanolamine binding protein 1)
- MOGAT2 (monoacylglycerol O-acyltransferase 2)
- PNPLA6 (patatin like domain 6, lysophospholipase)
- ARFGAP1 (ARF GTPase activating protein 1)
- PCYT1A (phosphate cytidylyltransferase 1A, choline)
- CEPT1 (choline/ethanolamine phosphotransferase 1)
- PLA2G2D (phospholipase A2 group IID)
- SGMS1 (sphingomyelin synthase 1)
- PITPNM3 (PITPNM family member 3)
- PLA2G4A (phospholipase A2 group IVA)
- ATP11B (ATPase phospholipid transporting 11B (putative))
- PITPNA (phosphatidylinositol transfer protein alpha)
- PLSCR3 (phospholipid scramblase 3)
- ATP10B (ATPase phospholipid transporting 10B (putative))
- PLA2G15 (phospholipase A2 group XV)
- PLA2G4D (phospholipase A2 group IVD)
- PLD3 (phospholipase D family member 3)
- LPCAT3 (lysophosphatidylcholine acyltransferase 3)
- PLA2G2E (phospholipase A2 group IIE)
- PLD1 (phospholipase D1)
- ATP8B1 (ATPase phospholipid transporting 8B1)
- PEBP4 (phosphatidylethanolamine binding protein 4)
- PCTP (phosphatidylcholine transfer protein)
- ATP8A2 (ATPase phospholipid transporting 8A2)
- ATP8A1 (ATPase phospholipid transporting 8A1)
- CHPT1 (choline phosphotransferase 1)
- ATP8B4 (ATPase phospholipid transporting 8B4 (putative))
- PLA2G2A (phospholipase A2 group IIA)
- PLA2G3 (phospholipase A2 group III)
- ATP11A (ATPase phospholipid transporting 11A)
- PITPNM1 (phosphatidylinositol transfer protein membrane associated 1)
- PITPNB (phosphatidylinositol transfer protein beta)
- ATP8B3 (ATPase phospholipid transporting 8B3)
- PLSCR2 (phospholipid scramblase 2)
- PLA2G1B (phospholipase A2 group IB)
- PLA2G4F (phospholipase A2 group IVF)
- LRAT (lecithin retinol acyltransferase)
- CHKA (choline kinase alpha)
- ATP9A (ATPase phospholipid transporting 9A)
- PLSCR1 (phospholipid scramblase 1)
- LPCAT2 (lysophosphatidylcholine acyltransferase 2)
- PLA2G4E (phospholipase A2 group IVE)
- PLA2G4B (phospholipase A2 group IVB)
- PLSCR4 (phospholipid scramblase 4)
- PLA2G2F (phospholipase A2 group IIF)
- PLA2G10 (phospholipase A2 group X)
- PITPNM2 (phosphatidylinositol transfer protein membrane associated 2)
- PLCD3 (phospholipase C delta 3)
- PLA2G5 (phospholipase A2 group V)
- PLA2G2C (phospholipase A2 group IIC)
- PLD6 (phospholipase D family member 6)
- PLD4 (phospholipase D family member 4)
- CLC (Charcot-Leyden crystal galectin)
- ATP10A (ATPase phospholipid transporting 10A (putative))
- LCAT (lecithin-cholesterol acyltransferase)
- PCYT1B (phosphate cytidylyltransferase 1B, choline)
- PTDSS1 (phosphatidylserine synthase 1)
- ATP8B2 (ATPase phospholipid transporting 8B2)
- PLD2 (phospholipase D2)
- APOA5 (apolipoprotein A5)
- SCGB1A1 (secretoglobin family 1A member 1)
- PLA2G12A (phospholipase A2 group XIIA)
- PLA2G12B (phospholipase A2 group XIIB)
- PEMT (phosphatidylethanolamine N-methyltransferase)
- ATP11C (ATPase phospholipid transporting 11C (ATP11C blood group))
- PLA2G4C (phospholipase A2 group IVC)
